# GTF2I (general transcription factor IIi)

Organism: Homo sapiens
Source: ChEA3 tissue library, cervix
Content: genes co-expressed with the factor in samples of this tissue

Co-expressed genes (299):
DHX57, CDC42BPA, ZMYM4, TTBK2, HNRNPU, CIBAR1, CYP2C9, DENND6A, NUP133, DYNC1LI2, EEF2K, SRGAP2C, ARIH2, RPRD1A, RHOBTB3, FAM168A, RBBP4, ARHGAP42, TAOK1, RP11-271K11.5, LRRC37A17P, CASK, CH17-64J14.4, LRRC37A16P, NCOR1,
MID1, KDM4A, FBXW2, USP13, KLHL42, RIC1, ZBTB44, MYCBP2, LRRC37BP1, ANKFY1, NUDT3, TASOR2, IQCH, AC240274.1, PEX1, FAR2P2, USP24, NBPF12, HSPA12A, RPL23AP64, ANKRD18EP, PARG, HNRNPA1P5, RP11-113D6.10, WASHC5,
BP-21264C1.1, RP5-1021I20.4, BMS1P1, NBPF3, TAF1, TLN2, MFAP3, RP11-64D22.1, TTC23, MTRF1L, RP11-1023L17.1, PFN1P2, SULT1C5P, TTC21B, RP11-504P24.3, RP11-496H1.1, XPO1, USP48, AGAP4, LUC7L2, ZNF322, NBPF20, NBPF1, KPNA6, BICD1,
AC068279.3, DUXAP9, CFAP44, HNRNPA1P68, CDC14B, TP53BP1, RBL2, ITPRIPL2, ZHX3, HEATR5A, CCDC39, MTMR4, MTR, POLR2B, RP11-481A20.10, SPECC1L, BMS1P22, IPO8, LARS1, DOCK1, API5, SMAD5, NBPF11, MIPEP, MLEC,
ZNF101P2, NAB1, ZKSCAN2, PDPR, KCNIP4, AGAP5, SYNJ2BP, CASP8AP2, NPNT, MON2, ABCD3, RP11-49K24.5, RP11-159D12.5, DCTN5, CLTC, RMP64, MAGI1, RIMKLBP2, IFT70A, GLUD1, NLK, FBXW11, TMEM62, DYRK2, RP11-145E5.5,
RP11-419C5.2, CASTOR2, HEMK2, TULP4, BLTP2, RANBP2, ZNF248, PLGLB1, SYNM, LCORL, DONSON, RP11-33B1.1, CSNK1G1, SPDYE1, LRRC37A2, OR7E59P, HDHD2, RAD50, LMBR1, DMXL1, SPDYE5, UBR5, HOXB3, SNTB2, RP1-152L7.5,
PRKX, SEC22B, BP-2189O9.2, VPS54, NCBP3, PTPRB, GUCY1A2, PKP4, RP11-317B17.4, KLRA1P, VIPR1, HMBOX1, EYA4, C5orf24, CTNNB1, SCN9A, PRKD3, VIRMA, TAB3, ZNF623, LRPPRC, TARDBP, LRRC37B, SLC25A24P1, BPHL,
PLN, CLEC19A, MPDZ, HNRNPA1L2, RP3-472M2.2, EPB41, RPL23AP81, YAP1, ATP9A, RP11-124L9.6, IDE, GAN, CEP120, ARK2N, IFT70B, RAB40A, PPFIA1, RPS6KB1, UNC119B, AC073410.1, ZNF770, ROCK2, RABEP1, TTC3, ATXN7L3B,
AC024560.3, STX17, ACAD11, FANCC, CECR7, ANKRD18B, ATG2B, AGO1, POLR1HASP, ZBTB45P1, RP11-950K24.2, RAB11FIP2, YTHDC2, TUNAR, TTC3P1, CYP4A11, ZNF337, SETMAR, OGA, CHD4, SEC22C, PLEKHA8, SLC30A5, RP11-134E15.1, MFN1,
NBEA, PCMTD2, RP11-477J21.2, UGT3A1, XX-CR54.1, PTEN, PDPK1, IPO7, MARK1, HEATR4, ZNF280D, FAM91A1, LMLN, NUMA1, IGBP1P1, RP11-43F13.1, RP11-568G11.4, PAXBP1, BMS1P2, STXBP5, PUS7L, PREPL, SLC35E2B, DPY19L2P1, PARGP1,
TLCD4-RWDD3, DST, OR7E162P, YPEL4, TPM1, RAD17, GSTM2, EPRS1, PIK3C2A, RPL38P3, HP1BP3, FAM231D, POFUT3, PANK3, CXXC4, MAGI3, FAM199X, UBXN7, RAB28, PDZK1, ZNF23, ERMAP, NBPF15, UBR3, DPY19L2,
DFFBP1, CCDC150P1, SPDYE6, ANKRD40, RPL23AP52, RGPD8, CENPF, LANCL1, ITPRID2, WRN, HEATR5B, THBS3, UNC13B, SLC16A6P1, KMT2A, TMEM260, ZFYVE9, CBR4, RNF217, ANKRD20A3P, CSNK1A1P1, AGAP10P, AP000925.2, DNMBP
